# glycogen storage disease IV

Organism: Mus musculus
Source: Alliance of Genome Resources disease annotations
Evidence codes: IEA electronic annotation; TAS traceable author statement

A glycogen storage disease that has material basis in homozygous or compound heterozygous mutation in the GBE1 gene, which encodes the glycogen branching enzyme, on chromosome 3p12.

Associated genes (1):
- Gbe1 (1,4-alpha-glucan branching enzyme 1): implicated, TAS (Gbe1<m1Yty>) PMID:21075835; TAS (Gbe1<tm1Hoa>) PMID:21856731; TAS (Gbe1<tm1.1Hoa>) PMID:21856731; 1 more | implicated via orthology, IEA based on GBE1 (Hsa), GLC3 (Sce)

Identifier: DOID:2750
Synonyms: amylopectinoses; amylopectinosis; Andersen's Disease; Andersen Disease; Brancher deficiencies; Brancher Deficiency
Parent terms: is a autosomal recessive disease; is a glycogen storage disease
